Organism: Homo sapiens
Source: CellMarker 2.0
Tissue: Blood vessel
Condition: normal

Marker genes (1):
- SOX2 (SRY-box transcription factor 2): experiment (PMID 32401820)

Cell type: Radial glial cell, Blood vessel
Cell Ontology: CL:0000681
Papers: Vascularized human cortical organoids (vOrganoids) model cortical development in vivo. PLoS biology 2020 (PMID 32401820)
